Gene set: AMP metabolic process
Species: Homo sapiens
Database: Harmonizome dataset GO Biological Process Annotations 2023
Description: The chemical reactions and pathways involving AMP, adenosine monophosphate. (Gene Ontology, GO_0046033)
Link: http://amigo.geneontology.org/amigo/term/GO_0046033
Set type: biological process
Association: gene-biological process associations from curated gene annotations
Measurement: association by literature curation

Genes (12):
- ADSL (adenylosuccinate lyase)
- ADSS1 (adenylosuccinate synthase 1)
- ADSS2 (adenylosuccinate synthase 2)
- AK4 (adenylate kinase 4)
- AK9 (adenylate kinase 9)
- AMPD1 (adenosine monophosphate deaminase 1)
- AMPD2 (adenosine monophosphate deaminase 2)
- AMPD3 (adenosine monophosphate deaminase 3)
- NT5C1A (5'-nucleotidase, cytosolic IA)
- NT5E (5'-nucleotidase ecto)
- NUDT2 (nudix hydrolase 2)
- SORD (sorbitol dehydrogenase)
